Organism: Homo sapiens
Source: ChEA3 tissue library, osteoblast
Content: genes co-expressed with the factor in samples of this tissue

Co-expressed genes (300):
GPR85, ZNF66, AICDA, FAM110D, NOVA2, CELF5, KLLN, CRB1, CD3G, SLC22A9, RP11-38O23.4, CELF4, C16orf54, PPIAL4G, SLC25A48, ADRB1, TMPRSS11B, SYCP3, GCM1, SLITRK2, RNASEH2B, CTD-2062F14.2, AC004386.4, RP11-217O12.1, PCDHB1,
RIPPLY3, RP11-1396O13.2, RPL21P135, RND1, SEC63P2, BICDL1, OR9Q1, AC091493.1, GDPGP1, CCNC, FUT2, GNG10, TMEM132C, SLC25A53, MEIOC, MIR9-1HG, SMC1B, CCNB3P1, LY96, RP1-296G17.3, HNF4A, CDKL1, SMIM8, EEF1AKMT2, ZNF286B,
TRIM53AP, TATDN3, ALG14, CRIPT, H2BC8, COMMD8, TXNDC9, LLPH, SUB1, OR10J3, CFAP144P1, MRPL50, APIP, SPAG16, COX16, SUGT1, KIAA1210, LCN15, ELP4, ITGAX, LRAT, MRPL42, PRR34, GCSH, RP3-472M2.2,
L3MBTL4, TBR1, TSLIG1, TATDN1, SMIM30, CSF2RA, GTPBP8, ASF1A, RPL22L1, FAM204A, IMMP1L, DNAAF2, RPS27L, NCR1, SSBP1, STPG4, SACK1A, SCUBE1, IHO1, MARVELD3, POU2F3, BCAS2, DCLRE1C, H2BC11, BBIP1,
CTD-2026D20.3, RWDD1, MRPS18C, UBE3D, ERN2, NDUFB1, FFAR2, GTF2F2, RP11-506B6.7, SUZ12P1, GTF2H5, OR10Y1P, PAX6, MTHFD2L, SUMO1, CCDC148, SEZ6, ATG3, UGT1A10, RP11-641C17.4, H1-3, RIDA, H3C8, PARD6B, MTPAP,
UQCC5, CLEC2B, MS4A2, RBM47, SLIRP, SREK1IP1, RP1-223H12.5, ATG5, COX11, SLC25A33, VIL1, MCTS1, ELF5, FBXO48, MTIF2, MRPL13, TCERG1L, MS4A10, RP3-499B10.3, SLC25A16, CHIAP3, RP11-113I24.1, TMEM126B, OR5BD1P, AC007040.11,
RP11-54C4.2, RP11-1281K21.1, OR7C2, COA6, DNAJB5P1, RPS27P25, RAB9A, PPA2, C8orf88, VCF2, KLK2, SERPINB10, CMC1, VN1R8P, ATOX1, STKLD1, NDUFS5, RP11-680E19.1, PLA2G1B, DYNLT2B, PSMD10P2, GPM6A, OR1I1, TXN, LYPLAL1,
DNAJC19, TMEM78, TEDDM1, DPP6, RBIS, RP11-567M21.3, COX6C, CPA3, C13orf42, DNAJC15, UBE2E1, TRPM6, MPC2, RGS6, CISD1, CTC-422A18.1, PTRH2, CH17-472G23.2, LSM5, MAS1, OR4F17, RP11-106D4.3, HNRNPA1P3, SLC3A1, RP11-395C17.1,
CCDC38, SS18L2, RGS9, B3GALT1, SV2C, POLR2K, RP11-229P13.2, DPH6, TCN1, MRPL15P1, RP11-380D15.2, SNRPE, EFCAB11, ENY2, SFR1, CSKMT, DSCR4, RTL4, OAZ3, MRPS17, FEM1AP3, MRPL47, RAB13, TEX101, ELAVL3,
NDUFB5, MAGOHB, SLC6A7, AAMDC, SPIB, ATP5MK, AC007365.4, PRAMEF33, MIX23, MRPS28, YAF2, INO80C, ANKS4B, RP11-356I18.1, LYSMD2, KGD4, DNAL1, SCG3, BOLA3, GCNT1P5, H2AC18, LYSET, SYAP1, MNAT1, BEST3,
TSGA10IP, CEACAM8, NDUFS4, GRIA4, NSMCE2, TPRKB, ZNF101, AC092933.4, POTEG, NECAB1, ACP1, ZNF3, ZNF267, CMC2, PLGRKT, PPP1R26P1, LRFN2, WNT10A, PIN4, ECEL1P1, PSMA3, NPM1P11, SEM1, FOXB1, TMEM126A,
NDUFB6, C5orf63, SUGCT, AGBL2, ELOC, OR7E156P, MAP3K13, RP11-58E21.1, RP11-38O14.5, SMIM10L1, GIMAP2, POMP, ACAT1, CENPS, ZNF283, MOCS2, NDUFB3, MTND2P12, CA14, OTOP2, TZMP1, MRPL36, PGBD4, GTF2A2, FSD2

Transcription factor: PAX5 (paired box 5)
